TG(24:1(15Z)/20:1(11Z)/22:2(13Z,16Z))
Homo sapiens, Harmonizome dataset HMDB Metabolites of Enzymes

Link: http://www.hmdb.ca/metabolites/HMDB52099
Set type: metabolite
Association: protein-metabolite associations by manual literature curation
Measurement: association by literature curation

Genes (34):
MGLL, CPT1A, CPT2, APOA1, PLB1, PNLIP, PNLIPRP1, CES1, MOGAT3, SLC27A1, CPT1B, APOA4, LIPG, PNLIPRP2, APOC3, PNPLA4, APOE, LIPF, P4HB, LPL, LIPC, CEL, CETP, LIPE, DGAT1,
MOGAT2, MOGAT1, CD36, APOB, APOA5, PNPLA3, DGAT2, MTTP, LIPA
